Organism: Drosophila melanogaster
Source: FlyEnrichr library GO Molecular Function 2018
Set type: genes annotated to a Gene Ontology molecular function

Genes (14):
- Alr (Augmenter of liver regeneration)
- CG10029 (uncharacterized protein)
- CG13473 (uncharacterized protein)
- CG3719 (uncharacterized protein)
- CG7484 (uncharacterized protein)
- CG8517 (uncharacterized protein)
- CG8993 (uncharacterized protein)
- cl (clot)
- dhd (deadhead)
- Ero1L (Endoplasmic reticulum oxidoreductin-1-like)
- GILT1 (Gamma-interferon-inducible lysosomal thiol reductase 1)
- GILT2 (Gamma-interferon-inducible lysosomal thiol reductase 2)
- GILT3 (Gamma-interferon-inducible lysosomal thiol reductase 3)
- Trx2 (Thioredoxin 2)

Gene list: disulfide oxidoreductase activity (GO:0015036)
